# cyclin L-CDK11 complex

Organism: Gallus gallus
Source: Gene Ontology annotations
Aspect: cellular component
Evidence codes: IEA electronic annotation

A protein complex consisting of cyclin L and cyclin-dependent kinase 11 (CDK11). Cyclins are characterized by periodicity in protein abundance throughout the cell cycle. Cyclin-dependent kinases represent a family of serine/threonine protein kinases that become active upon binding to a cyclin regulatory partner.

Genes annotated directly (2):
- CCNL2 (cyclin L2): part of, IEA
- CCNL1 (cyclin L1): part of, IEA

Identifier: GO:0180038
Synonyms: Cdk11-Cyclin L complex
Parent terms: is a cyclin-dependent protein kinase holoenzyme complex
